# Microcornea-myopic chorioretinal atrophy-telecanthus syndrome

Organism: Homo sapiens
Source: Orphanet rare diseases and associated genes

A rare syndromic chorioretinal dystrophy characterized by childhood onset of mild to severe myopia with microcornea and chorioretinal atrophy, typically associated with telecanthus and posteriorly rotated ears. Other variable features include early-onset cataracts, ectopia lentis, ecotpia pupilae and retinal detachment.

Associated genes (1):
- ADAMTS18 (ADAM metallopeptidase with thrombospondin type 1 motif 18): disease-causing germline mutation(s), PMID:23818446

Identifier: ORPHA:369970
Parent terms: is a Rare disorder with non-progressive predominantly chorioretinal disorder as a major feature
